TGFBR3 (Homo sapiens): relations recorded in curated interaction databases

TGFBR3 interacts with ACVR2A (HPRD) [PMID 10746731, 12385827]; ARRB2 (HPRD) [PMID 12958365]; ATP1B3 (IntAct/BioGRID) [PMID 26186194, 28514442, 33961781]; ATP1B4 (IntAct/BioGRID) [PMID 26186194, 28514442, 33961781]; CAMKV (IntAct/BioGRID) [PMID 28514442, 33961781]; CANT1 (IntAct/BioGRID) [PMID 28514442, 33961781]; CD160 (BioGRID) [PMID 33961781]; CLEC2B (BioGRID) [PMID 33961781]; DEFA1 (IntAct/BioGRID) [PMID 28514442, 33961781]; DEFA1B (IntAct/BioGRID) [PMID 28514442, 33961781]; DEFA5 (IntAct/BioGRID) [PMID 28514442, 33961781]; DKKL1 (IntAct/BioGRID) [PMID 28514442, 33961781]; DYNLT4 (HPRD) [PMID 16982625]; ELAVL1 (BioGRID) [PMID 19322201]; ENG (HPRD) [PMID 12568406]; FBXO2 (BioGRID) [PMID 33961781]; FGF1 (IntAct/BioGRID) [PMID 26186194, 28514442, 33961781]; FGF4 (BioGRID) [PMID 33961781]; FGFR1 (BioGRID) [PMID 24216509]; GIPC1 (IntAct/HPRD) [PMID 11546783]; GPR183 (IntAct/BioGRID) [PMID 26186194, 28514442, 33961781]; HADHA (BioGRID) [PMID 33961781]; HPN (BioGRID) [PMID 33961781]; INHA (HPRD) [PMID 10746731, 12385827]; INHBA (HPRD) [PMID 10746731].
TGFBR3 interacts with ITM2B (IntAct/BioGRID) [PMID 26186194, 28514442, 33961781]; KLK11 (IntAct/BioGRID) [PMID 26186194, 28514442, 33961781]; KLRC1 (BioGRID) [PMID 33961781]; LRRTM3 (BioGRID) [PMID 33961781]; LRRTM4 (BioGRID) [PMID 33961781]; NRP1 (BioGRID) [PMID 21186301]; PDPK1 (IntAct/BioGRID) [PMID 32707033]; PIP5K1A (IntAct/BioGRID) [PMID 26186194, 28514442]; PIP5K1P1 (BioGRID) [PMID 33961781]; PRKN (BioGRID) [PMID 35509820]; PSCA (BioGRID) [PMID 33961781]; PTCH1 (IntAct/BioGRID) [PMID 26186194, 28514442, 33961781]; SDC2 (HPRD) [PMID 14976204]; SDC4 (BioGRID) [PMID 33961781]; SHISA3 (BioGRID) [PMID 33961781]; SIAE (IntAct/BioGRID) [PMID 26186194, 28514442]; ST14 (BioGRID) [PMID 33961781]; ST8SIA4 (IntAct/BioGRID) [PMID 28514442, 33961781]; TAFA2 (BioGRID) [PMID 33961781]; TAFA4 (IntAct/BioGRID) [PMID 28514442, 33961781]; TGFB1 (IntAct/DIP/BioGRID/HPRD) [PMID 7935686, 8106553, 9312157, 10519421, 11278442, 11323414 and 1 more]; TGFB2 (BIND/DIP/HPRD) [PMID 7852346, 8041735, 8106553, 9312157, 9557941, 10519421 and 2 more]; TGFB3 (IntAct/HPRD) [PMID 11382746, 21423151]; TGFBR2 (DIP/BioGRID/HPRD) [PMID 8106553, 11323414]; TMPRSS13 (BioGRID) [PMID 33961781].
TGFBR3 interacts with VIRMA (BioGRID) [PMID 29507755].